microRNA set: endothelial cell chemotaxis to vascular endothelial growth factor (GO:0090668)
Species: Mus musculus
Database: miEAA, GO Annotations indirect mature

microRNAs (5):
mmu-miR-149-5p, mmu-miR-34b-5p, mmu-miR-871-5p, mmu-miR-883a-3p, mmu-miR-883b-3p
